Organism: Xenopus laevis
Source: Gene Ontology annotations
Aspect: molecular function
Evidence codes: IEA electronic annotation

Genes annotated directly: enables, IEA (4):
- artn.L (artemin L homeolog)
- artn.S (artemin S homeolog)
- gdnf.L
- gdnf.S

GO term: glial cell-derived neurotrophic factor receptor binding
A growth factor that binds selectively and non-covalently to glial cell-derived neurotrophic factor receptors.
Identifier: GO:0030116
Parent terms: is a growth factor receptor binding
